Organism: Macaca mulatta
Source: Gene Ontology annotations
Aspect: molecular function
Evidence codes: IBA biological aspect of ancestor; IEA electronic annotation

Genes annotated directly (4):
- CPVL: enables, IBA; IEA
- CTSA (cathepsin A): enables, IEA; IBA
- PRCP (prolylcarboxypeptidase): enables, IEA
- SCPEP1: enables, IEA; IBA

GO term: serine-type carboxypeptidase activity
Catalysis of the hydrolysis of a single C-terminal amino acid residue from the C-terminus of a polypeptide chain by a catalytic mechanism that involves a catalytic triad consisting of a serine nucleophile that is activated by a proton relay involving an acidic residue (e.g. aspartate or glutamate) and a basic residue (usually histidine).
Identifier: GO:0004185
Synonyms: serine carboxypeptidase activity
Parent terms: is a carboxypeptidase activity; is a serine-type exopeptidase activity
